Organism: Homo sapiens
Source: miEAA, NPInter mature

microRNAs (11):
hsa-miR-4256 hsa-miR-202-3p hsa-miR-26a-2-3p hsa-miR-1224-3p hsa-miR-26a-1-3p hsa-miR-1305 hsa-miR-1269a hsa-miR-335-3p hsa-miR-187-3p hsa-miR-653-5p hsa-miR-3171

microRNA set: PCDH11Y
